Disease: Metaphyseal dysplasia-maxillary hypoplasia-brachydacty syndrome
Species: Homo sapiens
Database: Orphanet rare diseases and associated genes
Description: Metaphyseal dysplasia-maxillary hypoplasia-brachydactyly syndrome is characterized by metaphyseal dysplasia associated with short stature and facial dysmorphism (a beaked nose, short philtrum, thin lips, maxillary hypoplasia, dystrophic yellowish teeth) and acral anomalies (short fifth metacarpals and/or short middle phalanges of fingers two and five). It has been described in several members spanning four generations of a French-Canadian family. The syndrome is likely to be transmitted as an autosomal dominant trait.
Identifier: ORPHA:2504
Parent terms: is a Multiple metaphyseal dysplasia

Associated genes (1):
- RUNX2 (RUNX family transcription factor 2): disease-causing germline mutation(s) (gain of function), PMID:23290074
